PMC10751873__F2
Homo sapiens, Harmonizome dataset PFOCR Pathway Figure Associations 2024

High expression level of CRNDE contributes to CRC by upregulating the signaling pathways such as Ras/MAPK, Wnt/Beta-catenin (Pathway Figure Optical Character Recognition, )

Study: PMC10751873
Link: https://pfocr.wikipathways.org/figures/PMC10751873__F2.html
Set type: pathway
Association: protein-pathway associations extracted from figures in published literature
Measurement: association by literature curation

Genes (8):
HNRNPUL2, E2F1, EZH2, TCF7L2, ATAD2, CDKN1A, DUSP5, CTNNB1
